Abnormal sperm axoneme morphology
Homo sapiens, Human Phenotype Ontology gene annotations

Abnormal structure of the sperm axonemal structure which consists of a ring of nine microtubular doublets and a central pair of microtubules, giving the classical 9+2 microtubular arrangement. The axoneme contains a central pair of microtubules (C1 and C2) that are connected by a bridge-like structure forming the central pair complex (CPC). Each of the nine outer doublets is composed of type A and B microtubules and connected by radial spokes to the CPC.

Identifier: HP:0033524
Parent terms: is a Abnormal sperm morphology
Child terms with annotated genes: Absent sperm axoneme central pair complex (7)

Genes with this phenotype in their diseases (2):
- CATIP (ciliogenesis associated TTC17 interacting protein): spermatogenic failure 54 (OMIM:619379, 2/2)
- CFAP54 (cilia and flagella associated protein 54): primary ciliary dyskinesia 54 (OMIM:621125, 1/1)

Further genes annotated to more specific terms (7):
AK7, CFAP91, FSIP2, QRICH2, SPEF2, USP26, WDR19
